ATPase-coupled transmembrane transporter activity
Pseudomonas aeruginosa PAO1, Gene Ontology annotations

Primary active transporter of a solute across a membrane, via the reaction: ATP + H2O = ADP + phosphate, to directly drive the transport of a substance across a membrane. The transport protein may be transiently phosphorylated (P-type transporters), or not (ABC-type transporters and other families of transporters). Primary active transport occurs up the solute's concentration gradient and is driven by a primary energy source.

Identifier: GO:0042626
Synonyms: ATP-coupled transmembrane transporter activity; ATP-dependent transmembrane transporter activity; ATPase activity, coupled to transmembrane movement of substances
Parent terms: is a primary active transmembrane transporter activity; is a ATP-dependent activity
Child terms with annotated genes: ATPase-coupled phosphate ion transmembrane transporter activity (1); protein-transporting ATPase activity (7); ATPase-coupled monoatomic cation transmembrane transporter activity (14); ATPase-coupled carboxylic acid transmembrane transporter activity (2); ATPase-coupled lipid transmembrane transporter activity (6); ATPase-coupled ion transmembrane transporter activity (2); P-type transmembrane transporter activity (10); ABC-type transporter activity (73)
Aspect: molecular function
Evidence codes: IBA biological aspect of ancestor; IEA electronic annotation; IMP mutant phenotype; ISS sequence or structural similarity

Genes annotated directly (5):
- PA3827 (hypothetical protein): enables, ISS PMID:23138981
- PA3828 (hypothetical protein): enables, ISS PMID:23138981
- pvdE (pyoverdine biosynthesis protein PvdE): enables, IMP PMID:19787431; IBA
- PA4461 (ABC transporter ATP-binding protein): enables, ISS PMID:24639492
- PA4459 (hypothetical protein): enables, ISS PMID:23138981

Genes annotated directly: enables, IBA (19):
PA3314, hisP, PA1256, phnC2, znuC, aprD, PA2408, PA4192, PA3187, PA5074, PA5503, PA5152, PA4222, PA1339, PA2350, PA4223, aotP, msbA, hasD

Genes annotated directly: enables, IEA (6):
- PA2594 (hypothetical protein)
- PA2595 (hypothetical protein)
- PA2596 (hypothetical protein)
- PA2599 (hypothetical protein)
- PA3445 (hypothetical protein)
- PA3449 (hypothetical protein)

Further genes annotated to more specific terms (73):
PA0325, secF, PA1876, PA5388, PA3690, wzt, atpF, kdpB, kdpC, PA1113, PA2761, PA1549, spuF, PA0860, PA1271, PA4143, secD, PA1386, PA3401, PA0605, spuH, PA4038, PA3228, kdpA, PA0324,
PA5376, kdpF, PA0326, PA3252, PA3236, ccmA, PA3538, nosY, PA1697, PA2435, PA3937, PA0204, PA2678, sdaB, PA0205, PA0603, PA5094, PA5230, PA5231, wzm, pstB, mgtA, PA1429, modC, PA3316,
PA2811, phnE, PA2341, PA2762, potB, potA2, potC, xcpR, PA3891, cysA, cysW, PA3671, secG, PA0686, spuG, PA3400, cobQ, PA3253, cysT, secA, PA0206, cobD, PA3920
